Organism: Drosophila melanogaster
Source: TFLink, small- and large-scale evidence

Targets (22):
CG10311, CG13722, CG13917, CG1492, CG2841, CG33256-RA, CG33939, CG8492, Dop1R1, Lmpt, loco, Mipp1, Mpi, Phb2, Shab, snu, Spn, Spn-RA, Tep3, tkv, tkv-RA, tkv-RC

Transcription factor: hng2 (hinge2)
